Organism: Homo sapiens
Source: Harmonizome dataset COMPARTMENTS Text-mining Protein Localization Evidence Scores
Set type: cellular component
Association: protein-cellular component associations from automated text-mining of biomedical literature
Measurement: association by text-mining

Genes (1066):
CANX SEC61A1 IGF1 CALR HSP90B1 ERN1 ATF6 DNAH8 XBP1 HLA-B EIF2AK3 P4HB DERL1 TAPBP RPN1 SYVN1 HSPA5 DDIT3 SEC63 SEC62 GET3 HYOU1 CASQ2 CASQ1 BCAP31
ATL1 HSPA4 INS SEL1L SEC13 SRPRA AMFR VCP STIM1 INSIG1 EIF2S1 G6PC1 DDOST PLN INSIG2 RYR1 H6PD EDEM1 DNAJB9 CYB5A ITPR1 SEC11A SEC16A SRP54 SEC24B
GHRH OS9 KDELR1 RPN2 ATF4 SEC31A SCAP ITPR3 NPLOC4 GAB2 HSD11B1 VKORC1 MOGS APOB ERLEC1 USH2A SIL1 HMGCR ERP29 REEP5 DPM1 DNAJB12 MTTP A1BG UGT1A1
SPCS3 TRAM1 UGT1A7 UGT1A10 UGT1A4 ALG14 UGT1A8 UGT1A5 UBE2G1 CKAP4 UGT1A9 REEP1 YIPF5 HSP90AA1 ORAI1 PIGT PIGP DPAGT1 ARV1 CFTR SLC35A2 DAD1 B2M GPAA1 UGT1A3
UBE2G2 HM13 DECR1 SPCS1 SDF4 POR CYP2B6 MIA3 IRS1 TRDN STX18 LMAN1 INSR TUSC3 CREB3L4 ERLIN2 SAMM50 ATP11A ERO1A TMBIM6 TAP2 SEC23IP SELENOK PIGC STT3A
CASP4 DNAJC3 RTN4 TSPAN16 SDF2L1 DNAJB14 PIGH MGAM TIMM23 PDIA3 CALU HSPA8 SEC16B GAB3 CREB3L3 DPM3 RNF5 PACS2 HLA-A RNF139 ASPH DNAJB1 MARCHF6 SLC33A1 GOLPH3
DOLK ATP2A2 B3GAT2 PRL FAF2 MIA2 GET1 IRS2 CALM2 CALM3 PRNP CALM1 UBE2H SVIP SRP9P1 SRP9 SSR2 ICMT DNAJC10 BSCL2 GRB2 KRTCAP2 FRS2 RAB18 MBTPS1
SMC5 LAP3 CES1 ERP44 PRKN TMX4 CACNA1S PSEN1 SHC3 ATP2A1 TG RTN1 CLGN LNP1 SCD TBCE STIM2 KTN1 DNAJC12 HERPUD1 SRL IRS4 YIF1A BCAP29 ALG13
IGF2 KRAS PIGL IRAG2 SLC25A17 CERT1 NUCB1 PTPN1 LMF1 ARF1 SRC SEC23A FGF1 OSBP OPCML ALB SREBF2 BET1 POLR3GL SRPX PPIB TMTC2 UGGT1 SMCP MPDU1
TIMM44 ISYNA1 ATL3 ZNF787 SLC35D4 HLA-C RNF170 ERVW-1 PEX3 TRAC TMED4 STX5 PIGA BAX DPM2 CCDC33 FRYL DSCR4 LHFPL5 HACD2 LNPK FBXW10B SELENOS PTPN11 EPHX1
KIF5B UGT1A6 TRH ALG1 JKAMP POFUT3 DERL3 ABHD12B NSMCE2 NTM ZNRF4 CSH1 HLA-E YOD1 EDEM2 AHRR RAB1A CD3D NSF POFUT4 CASP3 ELK3 CSH2 AUP1 PYGB
PYGL SRP68 PYGM SPC25 ALPP DGAT1 TIMM17A CYP2W1 ATP13A1 SRP14 TFG JUN ZMYM5 NGLY1 STX17 AGR2 RAB3GAP2 TIMM22 PEX14 ERMARD SERPINA1 RNF180 REEP6 ARSH LPIN1
SOAT1 TXN RASL12 ALDH3A2 PPFIA4 PPP1R15A SEC24D PLIN2 PIGB GGCX ALPG ALPL AKT1 SLN SLC35G1 SMR3B SERP1 ANKRD13C ACBD6 SMC6 FGF20 PTGIS CHRDL1 MSMP PAM16
ZFYVE1 HSD3B1 STT3B UBXN8 PPFIA2 PIGZ UFM1 CYP17A1 AQP1 ZMPSTE24 TRAM2 SHC2 PGAP6 MGAT4C SPRY4 SIGMAR1 RTN2 BNIP1 SHC1 UGT2B7 ASTE1 LRRFIP2 PTPDC1 OSTC TEX2
UBL4A RAB32 TOR1AIP2 DNAJC19 UFSP2 ACSL3 PSMG1 CABS1 CASP8 RAF1 GCNT4 HTT NRM DHRS7C RYR2 TSPO PDILT TMUB1 HMGA1 TMEM33 TMT1A SMC2 GUSB NCK1 GSTA3
GSTA4 GSTA2 PIGM GSTA1 RIPPLY3 CRK SLC37A1 DOK2 ATF6B UNC93B1 GRINA GCNT1 ILDR2 CRELD1 PEX16 PLPPR4 GPR37 WHAMM ANK2 SLC37A3 GP2 PROS1 REEP4 ABCB10 PIGW
GAB1 HSD11B2 CYP21A2 PHTF1 KCNT1 PPIG GCNT2 CELSR3 SSR4 REEP2 CREB3L1 SST ACP3 MACO1 GYPE SERINC1 KDSR RCN2 REG3G LBR TMPRSS5 VCY VCY1B SPPL2A POPDC1
PEX6 SYT2 ARHGAP32 BCL2 B4GALT6 YME1L1 HSPD1 ERF CD4 RPL23 TBXAS1 AP3B2 ITPKB DOK1 GNRH1 MYBL1 RCN3 TAP1 TTR HLA-DPB1 IER3IP1 UBR1 SERINC2 MPPE1 CLP1
TAF1B SPAST TOMM40 GOSR1 GCG ERP27 UBE2K ABCB9 PEX1 APP FEM1B PITPNM1 ARL6IP1 PDZD8 FBXW10 ZNF675 HSF4 SAR1B PRKRA ATF3 COLGALT1 CYP2E1 PIGK MGAT5 ASPNAT
TAMALIN SLC37A4 SCFD1 SEC24C UBE2S MAPK8 VPS39 EXOC6 SLC8A1 SAMD8 PIGV GRXCR1 FKBP1A ADGRE3 CCK SEPHS1 TFF3 ORM2 RCE1 EFS ACAT1 DOK5 SEC31B NPEPPS KPNA4
DCTN1 AGPAT2 DHFR DDHD2 UBA5 PITPNM2 UBA1 STAC3 TFF1 PPM1L TAPBPL PPBPP1 MUSK ESYT2 PURB JPH3 SEC23B ENAM CYP2D6 SNRPA1 PBX2 DAG1 REXO1L1P UTRN KLRC1
NCR3 CD48 KLRD1 BPIFA1 MARCHF7 TPP2 KLRC2 TOB1 ASRGL1 FLAD1 FGD1 TOMM7 LCMT1 APBB1 RHOT1 DMD HEPH CAMK4 BPI TFF2 NXT1 BORA GPI P2RX2 ALOX5AP
OSBPL3 NPAS4 PDPN SLURP1 NHS DOK4 STATH RALA HMBS LHPP SUGP1 NEB CD52 NEDD9 PCDH8 EHF FSD1 ESX1 EXOC5 ATP2B2 TMBIM4 ID4 ADRA2A CPSF3 ASB14
IRF1 FADD LRP2 PLTP ORMDL2 WNT5A IRF2 CLN6 MUC2 CNNM2 PCTP RYR3 ORMDL1 PTGR1 CRHR1 ALG3 CYP11B2 EDNRB SMC3 DCTN2 ZYX PLCD1 ELF3 SPTLC2 IMPA1
DOK3 TENT4A SHC4 TSHB TMEM11 CSN3 PTS YRDC TBX22 MAN1A1 SHD CBL GJB1 CETP COX18 SERPINB8 RRAS TRPC6 ACHE DDX19B AGL FZD1 BRSK1 DNAJC6 CYP1A2
EZR LTF OBSCN TRA2B MAPKAPK5 ASIC1 MET RBP3 JPH2 PEX11B PIGF EXOC3 MYO5A SCN10A CHCHD4 PIGY IGF1R CAVIN2 ZNF384 CABP5 RASA1 SNPH GPC4 SETD1B HIF3A
SNTG1 GJB2 TRIM10 FASLG AQP4 CDO1 FGFR2 SLC16A8 RRAS2 TRIM26 SRSF9 TRIM15 FAH COLEC12 GFER WBP11 GEMIN7 SPPL2B MIPEP RAB3GAP1 PRKCSH CD3E CRBN TOMM5 PEX12
CHIA CDK20 KCNE2 LRPAP1 PEX10 PRSS12 SRPRB PARD6A LAMP1 TH FZD7 CC2D1A CLPP CARS1 PGAP1 DNM1 IQGAP1 ABCG4 NBPF8 SLC28A1 LUM PEX13 DIAPH1 PI4KA CCDC88C
CNTFR PI3 CARD17P CABP1 TRIM25 RND1 GABARAP TRPC1 KMT2B RAB43 RBPJ PPP1R14A YJU2B IFT52 HRC ANPEP AACS ARTN TGOLN2 EGFR GH1 SFN RER1 DDHD1 RNF31
IGFBP1 KLRA1P FCER1A LIN7A FGFR4 FCER1G CHRNA4 CARTPT GJA8 C1R FER GH2 KCNE1 ERBB2 SNRNP40 SEC24A LTC4S AASDHPPT RCN1 SLC10A3 EMD PI4K2A CALB2 B3GALT4 CALB1
SLC37A2 MT4 GNRHR FBXO44 UGCG KCNJ12 TNFRSF11A SETD1A FITM2 CHAC1 HTRA1 TMX1 BCHE JPH1 STX6 SIAH2 CNR1 WDR1 GAS1 SRRM1 FKBP7 CYTH1 RAB11B UBE2J1 GLE1
GPER1 AADAC PLA2G4C PSMB2 CALR3 RGS19 RESP18 CCDC88A DGAT2 GPR139 G6PC3 MBOAT4 BST1 MINDY3 ZFYVE27 TRIB3 ULK1 SELENOF PIK3C3 GOSR2 PPP1R1A GSS DDT CD59 MANF
IFIT1 FLT3 GPR162 EIF2A GOLGA4 SLC5A7 SLC38A4 NCSTN ABCC2 NPTX2 HBD SDC4 JAG2 STIP1 CES2 CDK5R1 NALF2 PSAP MX1 GPR78 RERE KSR1 CRELD2 CLASP2 DNAH14
DNAH12 PABPC1 SLC1A1 PLOD3 ABCB8 PPP1R1B DNAJB11 POMT2 PVALB KCNH2 NPPA XDH LATS1 PLA2G4A CIB3 IL2RA OXGR1 TNPO3 PRRC2A REST ID3 DEFA1B PSMA3 NBR1 CTRC
ASPSCR1 PLA2G2A WIPI1 VCPIP1 ERN2 PGRMC1 DNAH5 CYP46A1 CSTA CLDN4 RAB1B DEFA1 G6PC2 CDK5RAP3 DYNC1H1 MESD NUMBL PAPSS1 CD1D C1GALT1C1 EFNA2 NFE2L1 CHPF PLEKHN1 CDON
PTPN3 PTGS1 ID2 ARHGEF16 FYB1 MAEA AIMP1 DYM QDPR L1CAM ZC3H12A TYRO3 MCFD2 RAB5A GNAS COPE MAPK9 DNAH9 SLC7A11 C11orf58 PDIA5 ADCY2 CAVIN1 CHKA HBB
NOTCH1 RAB10 CDKN2A RTN4R KLF2 CAND1 CD3G HSPBP1 PDE6D PSMC4 FOXM1 FKBP2 GZMK BDNF SOS1 TRIB1 PLEK TIMM10 PML PDIA4 ATOX1 PPID BST2 KAT5 CRKL
GRM1 KLK4 TFEC TOR1A DPYSL2 ZBTB7A CDC20 ENGASE TRAP1 MARK3 CA4 PSMC3 YWHAE STING1 ITPKC SSH1 PLXNA1 STS MAPK11 YKT6 PPBP PTPN6 DUOXA2 SSPN ALK
TAF1 SERINC5 FMN1 MIER1 SMOX SRRM2 PTPRCAP ANO7 LEMD3 CLEC3B CERS4 RET TMEM53 POLDIP3 BMP4 COASY CHERP ADAMTS2 PEX2 UGT3A2 ORM1 UGT3A1 DHRS2 UGT2A3 RAPGEF1
F9 EEF2 MECOM GRIP1 SP6 PPP1CC LIFR AGPAT1 EIF3A SP3 PIK3R2 HSPA1B MPL ENPP1 METTL13 ALG5 WIPF2 FURIN EDEM3 SFTPA1 SGTA KLF10 DNAJC14 PNPT1 BAG6
PEMT ADRM1 HSF1 LETM1 EDF1 NACA KCNK1 TNNT1 UGT2A1 CIDEC LOXL1 PIGS GOLGA2 EIF2AK4 PLP1 UGT2B28 RGR NFE2L3 TNFSF13B NPM1 FPGT PTRH2 SOX1 RIPK4 ZNF23
BRSK2 SDF2 GOLGA5 GET4 SYNE1 PSMB4 TBC1D20 ARSA BOK CASR PRKAR1A CALN1 CLPB COL4A2 SGCG NLRC4 EVPL NUCLEOLIN TTN TGFA STARD5 CHMP2B HPCA DYNLT1 VIP
ANP32A PPFIA3 BIK ORMDL3 MUL1 SALL1 LAT PDIA6 SERPINA4 TYR DGKE EPHA2 TBK1 TXNDC9 PLAA RIGI

Gene list: endoplasmic reticulum part
Any constituent part of the endoplasmic reticulum, the irregular network of unit membranes, visible only by electron microscopy, that occurs in the cytoplasm of many eukaryotic cells. The membranes form a complex meshwork of tubular channels, which are often expanded into slitlike cavities called cisternae. (Gene Ontology, GO_0044432)
